Organism: Homo sapiens
Source: GenCC gene-disease validity submissions

Genes (1):
- SELENBP1 (selenium binding protein 1): supportive (autosomal recessive, Orphanet) PMID:29255262

Disease: autosomal recessive extra-oral halitosis
Identifier: MONDO:0034186
